Organism: Drosophila melanogaster
Source: Gene Ontology annotations
Aspect: biological process
Evidence codes: IDA direct assay; IMP mutant phenotype

Genes annotated directly (6):
- Fas2 (Fasciclin 2): involved in, IDA PMID:1913818
- comm (commissureless): involved in, IMP PMID:12526771
- ato (atonal): involved in, IMP PMID:12526771
- Fas1 (Fasciclin 1): involved in, IDA PMID:3370670
- robo1 (roundabout 1): involved in, IMP PMID:12526771
- robo3 (roundabout 3): involved in, IMP PMID:12526771

Further genes annotated to more specific terms (111):
- ab (abrupt)
- Abl (Abl tyrosine kinase)
- acj6 (abnormal chemosensory jump 6)
- alpha-Spec (alpha Spectrin)
- Arp3 (Actin-related protein 3)
- Arpc1 (Actin-related protein 2/3 complex, subunit 1)
- bchs (blue cheese)
- bdl (borderless)
- beat-Ia (beaten path Ia)
- beat-Ic (beaten path Ic)
- beat-IIIc (beaten path IIIc)
- beta-Spec (beta Spectrin)
- Bsg (Basigin)
- CadN (Cadherin-N)
- CG2901 (uncharacterized protein)
- CG32373 (uncharacterized protein)
- CG5758 (uncharacterized protein)
- CG6867 (uncharacterized protein)
- CG7179 (uncharacterized protein)
- CG8668 (uncharacterized protein)
- Con (Connectin)
- Cont (Contactin)
- dpr12 (defective proboscis extension response 12)
- drl (derailed)
- Drl-2 (Derailed 2)
- Dscam1 (Down syndrome cell adhesion molecule 1)
- Dscam2 (Down syndrome cell adhesion molecule 2)
- Dscam3 (Down syndrome cell adhesion molecule 3)
- Dscam4 (Down syndrome cell adhesion molecule 4)
- dsd (distracted)
- dsh (dishevelled)
- dsx (doublesex)
- eIF2beta (eukaryotic translation initiation factor 2 subunit beta)
- esn (espinas)
- Fas3 (Fasciclin 3)
- Fmr1 (Fragile X messenger ribonucleoprotein 1)
- fra (frazzled)
- fru (fruitless)
- fry (furry)
- Fur1 (Furin 1)
- fz2 (frizzled 2)
- galectin (galectin)
- Galphaq (G protein alpha subunit q)
- gek (genghis khan)
- Gli (Gliotactin)
- Glt (Glutactin)
- Gyc76C (Guanylyl cyclase at 76C)
- hig (hikaru genki)
- Hsc70-4 (Heat shock protein 70 cognate 4)
- if (inflated)
- ImpL2 (Ecdysone-inducible gene L2)
- kra (krasavietz)
- loaf (lost and found)
- lola (longitudinals lacking)
- Lsp2 (Larval serum protein 2)
- mew (multiple edematous wings)
- mid (midline)
- Mmp1 (Matrix metalloproteinase 1)
- Mmp2 (Matrix metalloproteinase 2)
- mmy (mummy)
- Mtp (Microsomal triacylglycerol transfer protein)
- Nedd4 (Nedd4)
- NetB (Netrin-B)
- Npc2a (Niemann-Pick type C-2a)
- nrm (neuromusculin)
- Nrt (Neurotactin)
- Nrx-IV (Neurexin IV)
- otk (off-track)
- otk2 (off-track2)
- p130CAS (p130CAS)
- pbl (pebble)
- PlexA (Plexin A)
- PlexB (Plexin B)
- pot (papillote)
- Ptp69D (Protein tyrosine phosphatase 69D)
- Ptp99A (Protein tyrosine phosphatase 99A)
- Pvf3 (PDGF- and VEGF-related factor 3)
- Rac1 (Rac1)
- Rho1 (Rho1)
- RhoGAP93B (Rho GTPase activating protein at 93B)
- RhoGAPp190 (Rho GTPase activating protein p190)
- robo2 (roundabout 2)
- Sac1 (Sac1 phosphatase)
- SCAR (SCAR)
- Sema1a (Semaphorin 1a)
- Sema2a (Semaphorin 2a)
- Sema2b (Semaphorin 2b)
- shf (shifted)
- shot (short stop)
- sli (slit)
- slow (slowdown)
- Sos (Son of sevenless)
- stan (starry night)
- Sulf1 (Sulfated)
- Ten-a (Tenascin accessory)
- Ten-m (Tenascin major)
- tey (teyrha-meyrha)
- Tl (Toll)
- Tmep (Transmembrane endosomal protein)
- tok (tolkin)
- trc (tricornered)
- Trim9 (Tripartite motif containing 9)
- trol (terribly reduced optic lobes)
- tutl (turtle)
- upd1 (unpaired 1)
- uzip (unzipped)
- Vang (Van Gogh)
- WASp (WASp)
- wdp (windpipe)
- Wnt4 (Wnt oncogene analog 4)
- zfh1 (Zn finger homeodomain 1)

GO term: neuron recognition
The process in which a neuronal cell in a multicellular organism interprets its surroundings.
Identifier: GO:0008038
Synonyms: neuronal cell recognition
Parent terms: is a cell recognition; part of neuron development
Child terms with annotated genes: axonal fasciculation (21); axonal defasciculation (12); synaptic target recognition (49); axon choice point recognition (28); dendrite self-avoidance (20)
